Organism: Rattus norvegicus
Source: Gene Ontology annotations
Aspect: biological process
Evidence codes: IDA direct assay; ISO sequence orthology

Genes annotated directly (3):
- Paox: acts upstream of or within, ISO | involved in, IDA PMID:15541750; ISO
- Sat1 (spermidine/spermine N1-acetyl transferase 1): involved in, IDA PMID:15541750
- Smox (spermine oxidase): involved in, ISO

Further genes annotated to more specific terms (1):
Dhps

GO term: polyamine catabolic process
The chemical reactions and pathways resulting in the breakdown of polyamines, any organic compound containing two or more amino groups.
Identifier: GO:0006598
Synonyms: polyamine breakdown; polyamine catabolism; polyamine degradation
Parent terms: is a polyamine metabolic process; is a biogenic amine catabolic process
Child terms with annotated genes: putrescine catabolic process (1); spermidine catabolic process (2); spermine catabolic process (2)
